Organism: Schizosaccharomyces pombe
Source: PomBase single-locus phenotype annotations

Genes whose perturbation gives this phenotype (1):
- cwg2 (geranylgeranyltransferase type 1 beta subunit Cwg2): cwg2-1 (amino_acid_mutation, Not assayed or wild type, Enzyme assay data) PMID:8262067

Phenotype: decreased CAAX-protein geranylgeranyltransferase activity
A molecular function phenotype in which the observed rate of CAAX-protein geranylgeranyltransferase activity is decreased.
Identifier: FYPO:0004641
Synonyms: reduced CAAX-protein geranylgeranyltransferase activity
Parent terms: is a decreased catalytic activity; is a abnormal CAAX-protein geranylgeranyltransferase activity
